Disease: generalized dystonia
Species: Mus musculus
Database: Rat Genome Database disease ontology annotations
Description: A dystonia that affects most or all of the body.
Identifier: DOID:0050835
Synonyms: fragments of torsion dystonia; idiopathic familial dystonia; idiopathic non-familial dystonia; symptomatic torsion dystonia
Parent terms: is a dystonia
Child terms with annotated genes: Dystonia Musculorum Deformans (4)
Evidence codes: IAGP association of genotype and phenotype; ISO sequence orthology

Genes annotated directly (18):
- Kcnt1 (potassium channel, subfamily T, member 1): ISO from ClinVar PMID:25741868
- Mocs1 (molybdenum cofactor synthesis 1): ISO from ClinVar PMID:25741868
- Eef1a2 (eukaryotic translation elongation factor 1 alpha 2): ISO from ClinVar PMID:25741868
- Mecp2 (methyl CpG binding protein 2): ISO from ClinVar
- Th (tyrosine hydroxylase): ISO from ClinVar PMID:22572540
- Gys2 (glycogen synthase 2): ISO from ClinVar PMID:25741868
- mt-Nd4 (NADH dehydrogenase 4, mitochondrial): ISO from ClinVar PMID:14581685
- Drd1 (dopamine receptor D1): ISO from ClinVar PMID:25741868
- Npc1 (NPC intracellular cholesterol transporter 1): ISO from ClinVar PMID:10521290
- Lsm7 (LSM7 homolog, U6 small nuclear RNA and mRNA degradation associated): ISO from ClinVar
- Dctn1 (dynactin 1): ISO from ClinVar PMID:25741868
- Thap1 (THAP domain containing, apoptosis associated protein 1): ISO from ClinVar PMID:25741868
- Cacna1a (calcium channel, voltage-dependent, P/Q type, alpha 1A subunit): IAGP from MouseDO
- Atp1a3 (ATPase, Na+/K+ transporting, alpha 3 polypeptide): ISO from ClinVar PMID:11061257; ISO from ClinVar PMID:15260953
- Gli3 (GLI-Kruppel family member GLI3): ISO from ClinVar PMID:25741868
- Atm (ataxia telangiectasia mutated): ISO from ClinVar PMID:23807571
- Vps4a (vacuolar protein sorting 4A): ISO from ClinVar
- Adcy5 (adenylate cyclase 5): ISO from ClinVar PMID:11310626

Further genes annotated to more specific terms (3):
Hpca, Tor1a, Tubb4a
